# porokeratosis

Organism: Xenopus tropicalis
Source: Alliance of Genome Resources disease annotations
Evidence codes: IEA electronic annotation

A heritable disorder of faulty keratinization characterized by the proliferation of abnormal clones of KERATINOCYTES and lesions showing varying atrophic patches surrounded by an elevated, keratotic border. These keratotic lesions can progress to overt cutaneous neoplasm. Several clinical variants are recognized, including porokeratosis of Mibelli, linear porokeratosis, disseminated superficial actinic porokeratosis, palmoplantar porokeratosis, and punctate porokeratosis.

Associated genes (4):
- fdps (farnesyl diphosphate synthase): implicated via orthology, IEA based on FDPS (Hsa)
- mvd (mevalonate diphosphate decarboxylase): implicated via orthology, IEA based on MVD (Hsa)
- pmvk (phosphomevalonate kinase): implicated via orthology, IEA based on PMVK (Hsa)
- slc17a9 (solute carrier family 17 member 9): implicated via orthology, IEA based on SLC17A9 (Hsa)

Identifier: DOID:3805
Synonyms: disseminated superficial actinic porokeratosis; linear porokeratosis; palmoplantar porokeratosis; punctate porokeratosis
Parent terms: is a keratosis; is a Genetic Skin Diseases
